Organism: Homo sapiens
Source: ChEA3 tissue library, heart
Content: genes co-expressed with the factor in samples of this tissue

Co-expressed genes (299):
NUP210, TGIF2, RCOR2, EHMT2, C16orf96, NIPSNAP1, GPC2, SPMIP5, GYG2, PFAS, COL26A1, NLGN3, MEX3A, CPSF1, DKKL1, MIR1915HG, LIG1, ZNF48, SAPCD2, SMO, SSRP1, KIF2C, NONO, NINL, MCM7,
ZNF74, DNMT3A, TRIM24, KDM1A, SPAG5, AUTS2, MCM2, TCF3, VANGL2, PBX2, ZBTB12, HMGB3, RNF44, TRIM28, DHRS13, DLG3, HAPLN4, PATZ1, KDM2B, ZMYM3, FGFR3, TMEFF1, LMNB1, MACROH2A2, PBX4,
SALL2, LRRC61, TYMS, IGSF3, CDH3, MDK, EFNB3, CGNL1, PAFAH1B3, SOX12, GPRIN2, FBXL19, NELFA, CTPS2, PRR36, PRMT6, SMARCA4, CCNF, CERS1, DDX11, CACHD1, SPSB4, KPNA2, SULT4A1, PLPPR3,
NUDT10, GGA2, CENPV, KIFC1, OGDHL, TEDC2, LPAR2, EEF1G, PNMA8A, DPF1, STK26, SORD, SBK1, B4GALNT4, RCC2, LLGL2, UBE2C, SMARCB1, ITM2C, NUP62, CENPVL1, RP11-141O19.1, MCM6, CAMSAP3, TEKT2,
PHF21B, CDC25A, ARHGAP42, RMI2, CCDC183, BUB1B, TDRP, SINHCAF, CACNA2D2, PAICS, UNG, KCNN1, KIRREL2, ATXN7L3B, ASPNAT, TIMELESS, CRABP2, HNRNPC, WDR86, TENM3, YBX2, PLCXD1, EMID1, INCENP, RECQL4,
IGF2BP2, MARCKSL1, CKS1B, CHTF18, EPHB3, BEX1, CPXM1, ARHGAP39, PASK, TSPYL3, SLC25A5, CDCA5, EFS, MAGEF1, LMNB2, FBN3, SLC5A6, HIC2, EFNA4, RTKN, RAD54L, JPH3, QPRT, CDCA7, RIMS3,
SYNGR3, ZWINT, CCNB2, CDCA8, CDCA4, PCDHA11, HMGN1, CELSR3, ELOVL6, EFNA2, LRFN1, CLDN6, SOX11, FANCE, FOXM1, GDF1, GMNN, GTF3C2, CDC25C, CHEK2, BMF, SYNGAP1, DLGAP5, BUB1, COL4A5,
PIMREG, ERC2, BIK, CD24, MYBL2, PRXL2B, AMHR2, MSH2, FAM171A2, PRMT5, PAGR1, COL18A1, SLC35F3, FBXO46, DNAAF2, GRTP1, SERTM2, E2F5, CCNB1, ADD2, MSH6, ZNF496, BEX2, RNASEH2A, SEPTIN3,
BMP7, TUBB, TIMCC, SACK1D, MCM3, CDC20, ALDH7A1, FANCI, MOV10, SLC25A13, MAGEL2, GAL3ST1, DPYSL5, ARHGAP19, CENPH, EIF2S3, KHDRBS1, NCAPG2, PTMA, HUNK, MSI1, PLEKHH1, ADAMTS19, NAT14, USH1G,
CACNA1H, NUDT11, CCT2, SAE1, RIMS4, SNRPA, PAQR6, KCNQ2, GAS2L1P2, TUBB4A, INAVA, LAPTM4B, LINGO1, ERBB3, PJA1, KIF20A, PAK4, ZC4H2, DHDH, DTNB, RPS2, PTTG1, BEND3, ADCY8, FBL,
ESPL1, GTSE1, MGAT3, E2F1, PLK1, CCNA2, HAUS4, CDK2, SETDB1, STMN1, NLE1, NOLC1, SACK1H, NLRP2, ESPNP, KCTD15, EFNA3, APEX1, H1-10, RPL10A, PSRC1, CA14, IGLON5, PHF13, TTLL4,
LHFPL1, RNPS1, PHF6, RBBP4, SRCIN1, SCML2, RP11-22B23.1, ASGR1, HCN4, PRC1, FGD1, KMT5C, HMGB2, FRAT2, SDK1, NTF4, RPL18, MATCAP1, WNT11, GINS2, TDP1, NME4, ZNF608, MCRIP2P1

Transcription factor: MYCN (MYCN proto-oncogene, bHLH transcription factor)
